Transcription factor: ZNF107 (zinc finger protein 107)
Species: Homo sapiens
Database: ChEA3 tissue library, urinary
Content: genes co-expressed with the factor in samples of this tissue

Co-expressed genes (300):
ZNF680, ZNF507, ZNF708, ZNF254, NUFIP2, ATF7IP, LCOR, DDI2, ERI2, NF1, ZNF100, PRR14L, ZNF138, RBAK, ZNF81, SMG1, ZNF799, OMG, ZNF33A, ZNF587B, ALG10B, SCAF11, SPDYE16, BPTF, ARID2,
CTB-78O21.1, ZNF736, MGA, BRAF, RPL9P30, ZNF91, DICER1, NHLRC2, ALMS1, ZNF737, ZMYM2, RP5-1049G16.4, SPICE1, MCM9, ZNF207, NPEPPS, BRWD3, ZNF292, QSER1, RP11-420K14.6, ZNF776, MON2, BRI3BPP1, USP34, BNIP3P25,
ZNF417, UBN2, ZNF682, ZFC3H1, SMCHD1, ZNF678, RP11-631M21.7, ZNF551, RP11-705C15.2, SMG1P3, AKAP11, BNIP3P24, PGAP1, ZFP62, LATS1, RAD51B, BNIP3P42, USP15, RP11-420A21.1, KMT2C, ZNF41, VPS13C, REL, AVL9, CCSER1,
RP11-30L15.4, ZNF808, IKZF2, ZNF562, VPS13B, ARFGEF3, TBL1XR1, PSMD10P1, RP1-315G1.1, ALG13, ZNF75D, GDAP2, DCP2, HELZ, RC3H1, ZNF440, BNIP3P8, AC007000.10, DGKH, BNIP3P11, TIGD1, GS1-124K5.2, PFN1P2, TET2, USP31,
ZNF43, SMG1P1, RBM12B, RP11-274B21.1, PUS7L, RP11-332O19.2, BIRC6, CRIPTOP5, SPG11, ATR, RWDD4P1, RP11-22B10.3, ZNF790, ZNF37A, TAS2R30, CEP192, RP11-75A9.3, ZBTB37, AQR, ANGEL2, TC2N, CDK12, SPDYE10, SOS1, ZNF626,
ZNF614, THADA, GS1-165B14.2, BNIP3P40, VPS8, ZNF493, ELK4, CCNT2, ZNF561, RP11-255H23.2, DDX18P5, ZNF525, LIMD1, ZNF451, ZNF484, RP11-351O1.4, SELENOI, ZNF616, RELCH, RP11-995C19.2, SPDYE3, ZNF257, ZDHHC20, BNIP3P10, POU5F2,
LINS1, PARP8, PANK3, BNIP3P39, ZNF260, ZNF460, RABGAP1L, CILK1, SLX4IP, RP11-114M5.1, ZNF655, SP1, RP11-393I2.2, ICE2, ZNF586, CCSAP, PGGT1B, AC002543.2, INPP4A, TPM3P9, VCPIP1, AHR, LNPEP, ZNF780A, RP11-798G7.4,
DCLRE1C, POC1B, CCNT1, ZNF443, COA1, ZNF33BP1, ZNF321P, GEN1, ZNF75BP, TMEM154, RP11-123N4.4, AGO4, SIDT1, POLR2J2, DLEU1, ZNF846, KRR1P1, TATDN2P2, S100PBP, ZNF235, RBM41, FBXL4, DMTF1, CNOT1, APAF1,
B4GALNT2, DDHD1, LNPK, GTF2I, NRBF2P5, RP11-556O9.4, RP1-168P16.3, PSME4, ZNF436, TASOR, ZNF28, CTD-2062A1.2, FSIP2, ZNF33B, NPAT, RNF169, NCOA3, RP11-507K12.1, HECTD2, RP11-5N19.3, MRTFB, ZNF623, RP11-1023L17.1, HEATR5B, SERINC5,
BNIP3P26, RAB11FIP1P1, SLC38A1, SPDYE8, RP11-453N18.1, RP11-8L18.3, COX5BP3, ZNF681, AP004289.2, MAP3K2, CEP350, ZNF252P, USF3, RBM12, OXR1, TANC2, MAK, COX6CP14, NDUFS5P1, ARAP2, RP11-269G24.8, ZNF37BP, MCPH1, RP11-829H16.5, ZFYVE16,
KB-1562D12.2, ERCC6, TAF1D, CENPUP2, CYP4Z2P, RP11-162G10.1, ZNF721, RFX7, MIS18BP1, ZNF528, FARP2, PAPOLA, MTERF1, ZNF543, ZNF552, ZFP14, DENND4A, RP11-473O4.1, RP11-108A14.2, ZNF224, SPATA31G1, TMEM181, RP11-74D7.1, TAOK1, RP11-474L11.5,
SLC68A2P, CAND1, MYSM1, ZFP30, AP004289.1, SLF2, PPP1R11P2, CYP19A1, USP37, ZNF253, USP6NL, SYNRG, ZNF780B, TBX3, KARS1P1, RP1-37M3.8, RP11-477E3.2, DENND4C, AC006539.3, PRDX3P1, RP11-177N22.2, GPR22, FRYL, ATF7IP2, TMC7
